Organism: Danio rerio
Source: FishEnrichr library Phenotype GeneRIF Predicted zscore
Set type: genes predicted for the term from their co-expression with genes already linked to it

Genes (72):
abrab, adcyap1b, agrn, apc, appa, appb, arnt2, bhlhe22, cacna1aa, camk2g1, camk2n2b, ccdc136b, cdh2, cdk5r1b, chn1, clstn1, cntn1b, cplx2a, crhb, ctnnb1, dlx1a, dmxl2, dpysl3, ebf3a, en2a,
eno2, epha4a, ewsr1a, fus, gabrb2a, gap43, glra1, gphna, gsk3ba, islr2, kidins220b, kif1b, kif3a, ldb2a, lef1, mab21l1, macf1a, map1b, mbpa, mycbp2, ndrg4, nkx2.4b, nr2f1a, nr2f2, ntrk3a,
nxph1, otpb, pak1, pcdh17, pdcd4b, pou3f2b, ppp3ca, prkd1, scn8aa, shox, six3b, slc1a2b, slc4a4a, slc6a5, snap25a, sox4a, sptan1, synj1, vamp2, vat1, zbtb33, zbtb4

Set: dopaminergic neuron differentiation
